# Neuron, Prefrontal cortex

Organism: Mus musculus
Source: CellMarker 2.0
Tissue: Prefrontal cortex
Condition: normal

Marker genes (1):
- Snap25 (synaptosomal-associated protein 25): experiment (PMID 31519873)

Cell Ontology: CL:0000540
Papers: Cell type-specific transcriptional programs in mouse prefrontal cortex during adolescence and addiction. Nature communications 2019 (PMID 31519873)
